Organism: Homo sapiens
Source: DSigDB
Evidence: text mining of abstracts

Genes named with it (1):
- PHETA1 (PH domain containing endocytic trafficking adaptor 1): PMID 22832985, 24460517, 21809089, 23577139, 21276966, 20718292

Compound: HEXANOIC ACID
